# isomer

Organism: Homo sapiens
Source: Harmonizome dataset GeneRIF Biological Term Annotations
Set type: biological term
Association: gene-biological term associations from literature-supported statements describing functions of genes
Measurement: association by literature curation

Genes (10):
- APP (amyloid beta precursor protein)
- ATF3 (activating transcription factor 3)
- B2M (beta-2-microglobulin)
- GDF15 (growth differentiation factor 15)
- MBP (myelin basic protein)
- MMP3 (matrix metallopeptidase 3)
- NTHL1 (nth like DNA glycosylase 1)
- SCD (stearoyl-CoA desaturase)
- STING1 (stimulator of interferon response cGAMP interactor 1)
- WT1 (WT1 transcription factor)
